Organism: Drosophila melanogaster
Source: FlyEnrichr library GO Biological Process GeneRIF Predicted zscore
Set type: genes predicted for the term from their co-expression with genes already linked to it

Genes (49):
14-3-3zeta Ada2a AGO1 aPKC babo bchs Brf bun Chc chico Dark Dbp80 DCP2 Dg DIP2 disp EcR Eph Ephrin Fak fru Gprk2 Hem Kdm2 kug
l(2)gd1 Lrrk Mkk4 mle mop Nipped-A Nipped-B Pak pigs PlexB RasGAP1 robo1 S1P Sara sbr SCAR sd Src42A tefu unc-5 wdb wnd Wnt5 Zyx

Gene set: phosphatidylinositol metabolic process (GO:0046488)
